# GUUUCAG

Organism: Mus musculus
Source: miEAA, miRBase Seed family mature

microRNAs (1):
- mmu-miR-3074-2-3p
